# high grade ependymoma

Organism: Homo sapiens
Source: Rat Genome Database disease ontology annotations
Evidence codes: IAGP association of genotype and phenotype

A high grade glioma that is derived from ependymal cells, a type of glial cell, located in ventricle lining within the central part of the brain.

Genes annotated directly (1):
- RUNX1 (RUNX family transcription factor 1): IAGP from ClinVar PMID:23753029

Further genes annotated to more specific terms (9):
EZHIP, NF2, U2AF1, CHD6, SMC1A, BCOR, ASXL1, KMT2D, KMT2C

Identifier: DOID:5074
Synonyms: ependymal neoplasm; ependymal tumors; malignant ependymoma
Parent terms: is a cerebral ventricle cancer; is a Ependymomas
Child terms with annotated genes: posterior fossa ependymoma (7); spinal cord ependymoma (2); anaplastic ependymoma (1)
